Organism: Homo sapiens
Source: Orphanet rare diseases and associated genes

Associated genes (2):
- ATOH7 (atonal bHLH transcription factor 7): disease-causing germline mutation(s), PMID:22068589
- PXDN (peroxidasin): disease-causing germline mutation(s) (loss of function), PMID:21907015 PMID:24939590

Disease: Congenital cataract microcornea with corneal opacity
A rare genetic eye disease characterized by congenital cataract, microcornea, and corneal opacity, resulting in severe visual impairment or blindness. Depending on the genetic background, other developmental ocular defects may also be present.
Identifier: ORPHA:289499
Parent terms: is a Syndromic genetic cataract; is a Syndromic cataract
